Organism: Homo sapiens
Source: Enrichr library Rare Diseases GeneRIF ARCHS4 Predictions
Set type: genes associated with a disease
Resource: https://www.ncbi.nlm.nih.gov/gene/about-generif

Genes (200):
ABCG8, AC069368.3, ADAM12, ADIPOR2, AGFG2, AGT, AGXT, AHSG, AKT1, ALB, ALDH3A2, ALDH4A1, AMBP, AOX1, APH1A, APOA5, APOC2, APOC4-APOC2, APOE, APOH, ASGR1, ASGR2, ATRN, AVPR1A, BCAM,
BLTP2, C11orf42, C1orf115, C2, C2CD2, C3, C4A, C4B, C7, CDC42BPB, CERS2, CHPF, CIMIP2B, CLPTM1, CLUH, COBLL1, CORO1B, CPB2, CSH1, CSH2, CSHL1, CTD-2060C23.1, CYP11A1, CYP11B1, CYP21A2,
DAG1, DDB1, DHCR24, DHCR7, DLG5, DUSP9, EPHB4, EPHX1, EPS8L2, ERBB3, ERGIC1, ESRP2, F11, F2, F7, FARP1, FDX1, FDXR, FGFR4, FGL1, FOXO4, FREM2, FTCD, GAA, GASK1B,
GATA3, GH2, GJB1, GLTPD2, GNB2, GNS, GOLGA8UP, GPR78, GRAMD1B, GREB1, GSTA1, H6PD, HDLBP, HGFAC, HNRNPUL2-BSCL2, HPD, HPN, HRAS, HSD3B1, HSD3B2, INHA, ISM2, ITIH1, ITIH2, ITIH3,
KCNQ1, KISS1, KRT8, L34079.2, LAMB2, LDLR, LGR6, LRP5, LSS, LVRN, LYVE1, MAP3K5, MAT1A, MC2R, MOGS, MST1, MST1P2, MYL12BP2, NAIF1, NCOA3, NECTIN2, NHERF1, NHERF2, NHSL3, NOMO1,
NR5A1, NRK, OBSL1, OGFR, P4HB, PAGE4, PAH, PAPPA, PAPPA2, PC, PCYT2, PEG3, PLAC1, PLXNB2, PROC, PRODH2, PSG1, PSG11, PSG3, PSG4, PSG5, PSG6, PSG7, PSG8, PSG9,
RAB17, RARRES2, RHOB, RP11-302B13.5, RP11-500M8.6, RP11-613M10.9, RP11-667F9.1, RP11-713C19.2, RRBP1, RUSF1, RXRA, SCAP, SCARB1, SEMA3B, SEMA4G, SERPINA5, SERPIND1, SERPINF2, SLC23A2, SLC25A10, SLC26A1, SLC38A3, SLC39A14, SLC39A7, SLC47A1,
SLC4A2, SMARCD2, SPDEF, ST3GAL4, STAR, STARD10, STS, SULT2A1, SURF4, SVEP1, TAOK2, TBC1D9, TBX3, TF, TGFBR3, TM7SF2, TMEM63B, TNXA, TRIM37, TRPV6, TSKU, UNC93B6, XBP1, ZBTB42, ZFAT

Gene list: Aromatase deficiency
